Organism: Gallus gallus
Source: Gene Ontology annotations
Aspect: biological process
Evidence codes: IEA electronic annotation

Genes annotated directly (3):
- WNK1 (WNK lysine deficient protein kinase 1): involved in, IEA
- PPARA (peroxisome proliferator activated receptor alpha): involved in, IEA
- ASS1 (argininosuccinate synthase 1): involved in, IEA

Further genes annotated to more specific terms (42):
- A0A8V0YHD2
- A0A8V0YZH6
- ANXA1 (annexin A1)
- ARG2 (arginase 2)
- ASCL2 (achaete-scute family bHLH transcription factor 2)
- BMP4 (bone morphogenetic protein 4)
- CBL (Cbl proto-oncogene)
- CBLB (Cbl proto-oncogene B)
- CEBPB (CCAAT/enhancer binding protein beta)
- CRTAM (cytotoxic and regulatory T-cell molecule)
- CSK (C-terminal Src kinase)
- DLG5 (discs large MAGUK scaffold protein 5)
- DUSP3 (dual specificity phosphatase 3)
- FOXJ1 (forkhead box J1)
- FYN (FYN proto-oncogene, Src family tyrosine kinase)
- GLI3 (GLI family zinc finger 3)
- GLMN (glomulin, FKBP associated protein)
- GPNMB (glycoprotein nmb)
- IHH (indian hedgehog)
- IRF1 (interferon regulatory factor 1)
- JAK3 (Janus kinase 3)
- LAG3 (lymphocyte activating 3)
- LAPTM5 (lysosomal protein transmembrane 5)
- LGALS3 (galectin 3)
- LOXL3 (lysyl oxidase like 3)
- PAG1 (phosphoprotein membrane anchor with glycosphingolipid microdomains 1)
- PRKAR1A (protein kinase cAMP-dependent type I regulatory subunit alpha)
- PTPN22 (protein tyrosine phosphatase non-receptor type 22)
- RC3H1 (ring finger and CCCH-type domains 1)
- RC3H2 (ring finger and CCCH-type domains 2)
- RIPOR2 (RHO family interacting cell polarization regulator 2)
- RUNX3 (runt related transcription factor 3)
- SCRIB (scribble planar cell polarity protein)
- SDC4 (syndecan 4)
- TBX21 (T-box transcription factor 21)
- TMEM131L (transmembrane 131 like)
- TNFRSF21 (TNF receptor superfamily member 21)
- UFL1 (UFM1 specific ligase 1)
- VSIR (V-set immunoregulatory receptor)
- VTCN1 (V-set domain containing T cell activation inhibitor 1)
- ZBTB7B (zinc finger and BTB domain containing 7B)
- ZC3H12A (zinc finger CCCH-type containing 12A)

GO term: negative regulation of leukocyte cell-cell adhesion
Any process that stops, prevents or reduces the frequency, rate or extent of leukocyte cell-cell adhesion.
Identifier: GO:1903038
Synonyms: down regulation of leukocyte adhesion; down regulation of leukocyte cell adhesion; down regulation of leukocyte cell-cell adhesion; down-regulation of leukocyte adhesion; down-regulation of leukocyte cell adhesion; down-regulation of leukocyte cell-cell adhesion
Parent terms: is a negative regulation of cell-cell adhesion; is a regulation of leukocyte cell-cell adhesion
Regulates: negatively regulates leukocyte cell-cell adhesion
Child terms with annotated genes: negative regulation of T cell activation (41); negative regulation of leukocyte adhesion to vascular endothelial cell (1)
